# glial cell migration (GO:0008347)

Organism: Drosophila melanogaster
Source: FlyEnrichr library GO Biological Process 2018
Set type: genes annotated to a Gene Ontology biological process

Genes (29):
- bnl (branchless)
- btl (breathless)
- crn (crooked neck)
- CSN5 (COP9 signalosome subunit 5)
- Delta (delta)
- ey (eyeless)
- fra (frazzled)
- fzr (fizzy-related)
- gish (gilgamesh)
- hh (hedgehog)
- how (held out wings)
- htl (heartless)
- jing (jing)
- kuz (kuzbanian)
- N (Notch)
- nej (nejire)
- NetA (Netrin-A)
- NetB (Netrin-B)
- not (non-stop)
- numb (numb)
- pyr (pyramus)
- Rac1 (Rac1)
- Rho1 (Rho1)
- sli (slit)
- so (sine oculis)
- spin (spinster)
- tgo (tango)
- unc-5 (unc-5)
- XNP (XNP)
